GO term: spleen development
Species: Bos taurus
Database: Gene Ontology annotations
Description: The process whose specific outcome is the progression of the spleen over time, from its formation to the mature structure. The spleen is a large vascular lymphatic organ composed of white and red pulp, involved both in hemopoietic and immune system functions.
Identifier: GO:0048536
Parent terms: is a hematopoietic or lymphoid organ development
Aspect: biological process
Evidence codes: IEA electronic annotation; ISS sequence or structural similarity

Genes annotated directly (3):
- PCID2 (PCI domain containing 2): involved in, IEA; ISS
- FADD (Fas associated via death domain): involved in, ISS; IEA
- TCF21 (transcription factor 21): involved in, ISS; IEA

Genes annotated directly: involved in, IEA (6):
ADAM17, BAP1, CITED2, NFKBIZ, RIPK3, TRAF3IP2
